histone H3K9 demethylase activity
Danio rerio, Gene Ontology annotations

Catalysis of the removal of a methyl group from a modified lysine residue at position 9 of the histone H3 protein.

Identifier: GO:0032454
Synonyms: histone demethylase activity (H3-K9 specific); histone H3-K49 demethylase activity; histone H3-methyl-lysine-9 demethylase activity
Parent terms: is a histone H3 demethylase activity
Child terms with annotated genes: histone H3K9me/H3K9me2 demethylase activity (3); histone H3K9me2/H3K9me3 demethylase activity (2)
Aspect: molecular function
Evidence codes: IBA biological aspect of ancestor; IDA direct assay; IEA electronic annotation; ISS sequence or structural similarity

Genes annotated directly (10):
- jmjd1cb (jumonji domain containing 1Cb): enables, IEA; IBA
- kdm3b (lysine demethylase 3B): enables, IEA; IBA
- phf2 (PHD finger protein 2): enables, ISS; IBA
- kdm7aa (lysine demethylase 7A a): enables, IDA PMID:20194436; ISS; IBA; IEA
- jmjd1ca (jumonji domain containing 1Ca): enables, IEA; IBA
- kdm4aa (lysine demethylase 4A a): enables, IBA; IEA
- phf8 (PHD finger protein 8): enables, ISS; IBA
- kdm7ab (lysine demethylase 7A b): enables, IDA PMID:20194436; ISS; IBA; IEA
- kdm4ab (lysine demethylase 4A b): enables, IBA; IEA
- kdm1a (lysine demethylase 1a): enables, IEA
